PPM1K (Homo sapiens): relations recorded in curated interaction databases

PPM1K interacts with AATK (IntAct/BioGRID) [PMID 28065597]; BCKDHA (IntAct/BioGRID) [PMID 26186194, 27499296, 27880917, 28514442, 33961781]; BCKDHB (IntAct/BioGRID) [PMID 26186194, 27499296, 27880917, 28514442, 33961781]; BCKDK (BioGRID) [PMID 27499296]; BIRC2 (IntAct/BioGRID) [PMID 21516116, 25416956, 32296183]; C1QBP (BioGRID) [PMID 27499296]; CDK8 (IntAct/BioGRID) [PMID 32707033]; CHCHD1 (BioGRID) [PMID 27499296]; COQ9 (BioGRID) [PMID 27499296]; DBT (IntAct/BioGRID) [PMID 26186194, 27499296, 27880917, 28514442, 33961781]; ENAH (IntAct/BioGRID) [PMID 27880917]; ERBB3 (IntAct/BioGRID) [PMID 28065597]; GATD3 (BioGRID) [PMID 27499296]; HNRNPL (BioGRID) [PMID 28611215]; HSF2BP (IntAct/BioGRID) [PMID 32296183]; HSPB2 (IntAct/BioGRID) [PMID 26465331]; IDE (BioGRID) [PMID 27499296]; LDHA (IntAct/BioGRID) [PMID 28330616]; LMTK2 (IntAct/BioGRID) [PMID 28065597]; MAGEA11 (IntAct/BioGRID) [PMID 32296183]; MRPL13 (BioGRID) [PMID 27499296]; MYB (IntAct/BioGRID) [PMID 21988832]; MYO15B (BioGRID) [PMID 32296183]; NME2 (BioGRID) [PMID 27499296]; NTAQ1 (IntAct/BioGRID) [PMID 32296183].
PPM1K interacts with PITRM1 (BioGRID) [PMID 27499296]; PMPCA (BioGRID) [PMID 27499296]; PMPCB (BioGRID) [PMID 27499296]; PTK7 (IntAct/BioGRID) [PMID 28065597]; SPAG9 (IntAct/BioGRID) [PMID 27880917]; UBXN11 (IntAct/BioGRID) [PMID 32296183]; XIAP (IntAct/BioGRID) [PMID 32296183]; ZNF410 (IntAct/BioGRID) [PMID 32296183].